positive regulation of intralumenal vesicle formation
Bos taurus, Gene Ontology annotations

Any process that activates or increases the frequency, rate or extent of intralumenal vesicle formation.

Identifier: GO:1905367
Synonyms: positive regulation of endosome membrane budding; up regulation of endosome membrane budding; up regulation of intralumenal vesicle formation; up-regulation of endosome membrane budding; up-regulation of intralumenal vesicle formation; upregulation of endosome membrane budding
Parent terms: is a positive regulation of transport; is a positive regulation of endosome organization; is a regulation of intralumenal vesicle formation
Regulates: positively regulates intralumenal vesicle formation
Aspect: biological process
Evidence codes: IEA electronic annotation; ISS sequence or structural similarity

Genes annotated directly (2):
- PLD4 (phospholipase D family member 4): involved in, IEA
- PLD3 (phospholipase D family member 3): involved in, ISS; IEA
